Relations of Homo sapiens COL4A2 in curated interaction databases, through Pathway Commons

COL4A2 interacts with AGR2 (BioGRID) [PMID 30575818]; AGRN (BioGRID) [PMID 29872149]; ANTXR2 (HPRD) [PMID 11683410]; ANXA7 (IntAct/BioGRID) [PMID 21900206]; APP (HPRD) [PMID 9136074]; ARMS2 (IntAct) [PMID 19696174]; ATF7IP (BIND/IntAct/HPRD) [PMID 15231748]; B2M (IntAct) [PMID 28169297]; BGN (HPRD) [PMID 11259413]; BMP3 (HPRD) [PMID 2211625]; C1QB (BioGRID) [PMID 26186194]; C1QC (BioGRID) [PMID 33961781]; C1QTNF1 (BioGRID) [PMID 33961781]; C1QTNF2 (IntAct/BioGRID) [PMID 26186194, 28514442]; C1QTNF9 (BioGRID) [PMID 26186194]; CCL3 (BioGRID) [PMID 33961781]; CD36 (HPRD) [PMID 9334230]; CD93 (HPRD) [PMID 1377218]; CELA2B (BioGRID) [PMID 26186194]; CFTR (IntAct) [PMID 31324722]; CLPSL1 (BioGRID) [PMID 26186194]; COL10A1 (IntAct/BioGRID) [PMID 28514442]; COL21A1 (BioGRID) [PMID 33961781]; COL2A1 (HPRD) [PMID 9334230]; COL4A1 (IntAct/BioGRID/HPRD) [PMID 9334230, 12011424].
COL4A2 interacts with COL6A1 (HPRD) [PMID 9334230]; COL8A2 (BioGRID) [PMID 26186194, 28514442]; COL9A1 (BioGRID) [PMID 26186194]; COLGALT2 (IntAct/BioGRID) [PMID 28514442, 33961781]; COLQ (IntAct/BioGRID) [PMID 28514442]; CRP (IntAct/BioGRID) [PMID 28514442]; CSNK2B (IntAct/BioGRID) [PMID 21900206]; DAZAP2 (IntAct/BioGRID) [PMID 21900206]; DNAJB11 (BioGRID) [PMID 33957083]; FBLN2 (HPRD) [PMID 7500359]; FBXO6 (BioGRID) [PMID 22268729]; FGL1 (IntAct/BioGRID) [PMID 26186194, 28514442]; FKBP9 (IntAct/BioGRID) [PMID 28514442, 33961781]; FN1 (HPRD) [PMID 3997552, 9334230]; HABP2 (HPRD) [PMID 1724753]; HSCB (IntAct/BioGRID) [PMID 28380382]; IFNA21 (IntAct/BioGRID) [PMID 28514442]; ITLN2 (BioGRID) [PMID 26186194]; KLK6 (IntAct) [PMID 12878203]; LAIR2 (BioGRID) [PMID 33961781]; LYG2 (IntAct/BioGRID) [PMID 28514442, 33961781]; MATN2 (HPRD) [PMID 12180907]; MMP2 (IntAct/BioGRID) [PMID 28514442, 33961781]; MMP9 (IntAct/BioGRID/HPRD) [PMID 9878537, 28514442, 33961781]; MSR1 (IntAct/BioGRID) [PMID 28514442].
COL4A2 interacts with OSM (HPRD) [PMID 11711546]; P4HA1 (BioGRID) [PMID 33961781]; PLOD1 (IntAct/BioGRID) [PMID 28514442, 33961781]; PLOD3 (BioGRID) [PMID 33961781]; PTPRK (BioGRID) [PMID 26186194]; RIGI (BioGRID) [PMID 32513696]; RITA1 (BioGRID) [PMID 33961781]; SAA1 (HPRD) [PMID 8995276]; SAA2 (HPRD) [PMID 8995276]; SEMG1 (BioGRID) [PMID 26186194]; SERPINA6 (BioGRID) [PMID 26186194]; SERPINE2 (HPRD) [PMID 8006028]; SKIL (BIND/IntAct/BioGRID/HPRD) [PMID 15231748]; SMN1 (IntAct/BioGRID) [PMID 21900206]; SMN2 (IntAct/BioGRID) [PMID 21900206]; STBD1 (BioGRID) [PMID 26186194]; TENT5A (BIND/IntAct/BioGRID/HPRD) [PMID 15231748]; TGFBI (HPRD) [PMID 11867580]; TGOLN2 (BioGRID) [PMID 35696571]; TK1 (IntAct/BioGRID) [PMID 21900206]; TMEM25 (BioGRID) [PMID 26186194]; TNPO3 (BioGRID) [PMID 26344197]; VHL (BioGRID) [PMID 17339318, 17700531, 21942715]; VIRMA (BioGRID) [PMID 29507755].
COL4A2 is in a complex with COL4A1 (IntAct) [PMID 1916105, 14681455, 17876790].